# PMC4031539 F5

Organism: Homo sapiens
Source: Enrichr library PFOCR Pathways 2023
Set type: genes read from a pathway figure of a published paper
Resource: https://pfocr.wikipathways.org/

Genes (68):
- TLE2 (TLE family member 2, transcriptional corepressor)
- SAP18B
- SATB2 (SATB homeobox 2)
- CHD3 (chromodomain helicase DNA binding protein 3)
- MBD3 (methyl-CpG binding domain protein 3)
- HAT1 (histone acetyltransferase 1)
- SMARCC1 (SWI/SNF related BAF chromatin remodeling complex subunit C1)
- SUZ12 (SUZ12 polycomb repressive complex 2 subunit)
- RUNX1 (RUNX family transcription factor 1)
- NCOA5 (nuclear receptor coactivator 5)
- SATB1 (SATB homeobox 1)
- RUVBL2 (RuvB like AAA ATPase 2)
- CARM1 (coactivator associated arginine methyltransferase 1)
- CBX5 (chromobox 5)
- SIN3A (SIN3 transcription regulator family member A)
- SMARCB1 (SWI/SNF related BAF chromatin remodeling complex subunit B1)
- TLE3 (TLE family member 3, transcriptional corepressor)
- SAP30 (Sin3A associated protein 30)
- ZNF326 (zinc finger protein 326)
- PHC2 (polyhomeotic homolog 2)
- DDX21 (DExD-box helicase 21)
- HDAC2 (histone deacetylase 2)
- RBBP7 (RB binding protein 7, chromatin remodeling factor)
- BMI1 (BMI1 proto-oncogene, polycomb ring finger)
- REST (RE1 silencing transcription factor)
- PRMT5 (protein arginine methyltransferase 5)
- TRIM28 (tripartite motif containing 28)
- GPS2 (G protein pathway suppressor 2)
- SMARCA4 (SWI/SNF related BAF chromatin remodeling complex subunit ATPase 4)
- RUVBL1 (RuvB like AAA ATPase 1)
- DMAP1 (DNA methyltransferase 1 associated protein 1)
- EPC1 (enhancer of polycomb 1)
- HDAC3 (histone deacetylase 3)
- SMARCA2 (SWI/SNF related BAF chromatin remodeling complex subunit ATPase 2)
- MRGBP (MRG domain binding protein)
- SMARCC2 (SWI/SNF related BAF chromatin remodeling complex subunit C2)
- CBX8 (chromobox 8)
- MBD2 (methyl-CpG binding domain protein 2)
- PHB2 (prohibitin 2)
- PHB1 (prohibitin 1)
- MTA1 (metastasis associated 1)
- HDAC1 (histone deacetylase 1)
- BAZ1A (bromodomain adjacent to zinc finger domain 1A)
- PARP1 (poly(ADP-ribose) polymerase 1)
- TLE4 (TLE family member 4, transcriptional corepressor)
- RBBP4 (RB binding protein 4, chromatin remodeling factor)
- SMARCE1 (SWI/SNF related BAF chromatin remodeling complex subunit E1)
- PRC1 (protein regulator of cytokinesis 1)
- SMARCD2 (SWI/SNF related BAF chromatin remodeling complex subunit D2)
- SAP18 (Sin3A associated protein 18)
- TLE1 (TLE family member 1, transcriptional corepressor)
- LBR (lamin B receptor)
- NCOR1 (nuclear receptor corepressor 1)
- TAB2 (TGF-beta activated kinase 1 (MAP3K7) binding protein 2)
- SMARCA1 (SNF2 related chromatin remodeling ATPase 1)
- PBRM1 (polybromo 1)
- DNMT3A (DNA methyltransferase 3 alpha)
- CHD4 (chromodomain helicase DNA binding protein 4)
- SMARCD3 (SWI/SNF related BAF chromatin remodeling complex subunit D3)
- ACTL6A (actin like 6A)
- KDM1A (lysine demethylase 1A)
- DNMT1 (DNA methyltransferase 1)
- EED (embryonic ectoderm development)
- SIRT1 (sirtuin 1)
- SUV39H1 (SUV39H1 histone lysine methyltransferase)
- CBX1 (chromobox 1)
- CORO2A (coronin 2A)
- PRMT1 (protein arginine methyltransferase 1)

Study: PMC4031539
